# miR-223-3p

Organism: Homo sapiens
Source: TargetScan Human 7.2
Method: predicted from conserved seed matches in 3' UTRs; 8mer sites are usually the strongest, then 7mer-m8 and 7mer-A1

Predicted targets whose best site is 7mer-a1 (116):
ABHD13, ABI2, ADGRB3, AEBP2, APOBEC4, ARPP19, ATL2, BRINP3, C17orf75, CAND1, CARM1, CCNT2, CCT3, CEP41, CNDP1, CNOT2, COPS2, COPS8, CPEB3, DLEU1, DNAJC6, DOCK2, E2F1, EBF3, EIF4E3,
EIF5B, ELF2, EMSY, ENPP5, ERC1, FAM199X, FAT1, FDX2, FGFR2, FHIP2A, FNBP1L, FOXP1, FUBP3, G3BP1, GLUL, GNA13, GPM6B, GPR155, GRHPR, HMGCS1, HNMT, JMY, KANSL1L, KAT6A, KMT2C,
LHX8, LIF, LONP2, MAFB, MARCHF3, MAT2B, MBNL1, METAP1, MGA, MPZ, MYBL1, NF2, NRF1, NUTF2, OTUD4, PCDH12, PDS5A, PLCE1, PLEKHA3, POLR1C, POLR3E, POMP, POU2F1, QTMAN, RAB10,
RIMS3, RNF145, RPS15A, SACK1D, SDC2, SECISBP2L, SELENOT, SESN3, SH2B3, SLC24A2, SLCO1A2, SMOC1, SOX6, SPPL2A, STYX, TAOK3, TBC1D4, TCERG1, TENT4B, TIAL1, TMEM170A, TNRC6B, TSC22D1, TSPAN5, TWIST1,
TXLNG, UBXN1, UCP3, VAV3, VMP1, VTI1A, VXN, WASL, WDR43, WDR7, ZBTB18, ZBTB41, ZEB1, ZFX, ZNF507, ZSWIM7

Predicted targets whose best site is 7mer-m8 (135):
FRMD4A, CTSV, TMEM64, RWDD1, PFN2, TET3, SEPTIN4, SPTLC2, LRP12, SLC35F1, EPSTI1, VHL, ZZZ3, RAP2A, ZNF395, MEF2D, CLSTN1, CNOT1, SLC37A3, MTMR2, KIF4A, SLC23A2, RORB, ZFHX3, SHOX2,
STIM1, RBBP4, LRMDA, SGMS2, IFNLR1, GABPB2, APC, SCN3A, MAP1B, CSNK1G1, CRIM1, CDYL, HHEX, PFKFB3, SCAF8, WDR26, WBP1L, RBM20, MSMO1, ADCYAP1, SRGAP3, MMP19, ZBTB10, HLF, PA2G4,
MAP2K6, RBPJ, TMEM47, RNF4, PRDM1, TMED7, CLPB, RELCH, SCN2A, PRKACB, SEPTIN8, PLAGL2, NFIB, ATXN7L1, MFSD6, PHKG2, RALGPS2, NLRP3, MOSPD1, SPATA13, ARID1A, SLC39A1, UHMK1, TRMT2B, KLF7,
CSPG5, F3, GRAMD4, DENND5B, ZBTB40, PHF19, AKAP1, NCOA1, PDE3B, SOX11, CHUK, NDNF, PHLPP1, EPOR, RERG, UQCC1, ANKRD17, KLK15, AC022784.3, CCDC85C, PAX5, RASSF4, STK39, TMEM178B, NOVA2,
RC3H1, ZIC1, ZBTB4, SRP19, CREBZF, PSMA5, ABCG4, ECT2, ELL2, ATP1B1, PEX16, USP16, AIFM1, XKR6, SSRP1, NLE1, MYCBP, PDE4D, KIAA1755, TMC5, FAM168A, USP6NL, NAA50, NFASC, GARRE1,
TRPV2, FZD4, SCN1A, PDPK1, EYA3, RFTN2, FBXL4, OPCML, HSP90B1, TSLIG3A

Predicted targets whose best site is 8mer (164):
AC005726.1, ACSL3, ACTRT3, ACVR2A, AGMO, AGO3, ANKFY1, ARMC1, ARMCX1, ARPC5L, ATG7, ATP10D, ATP2B1, ATP7A, BRMS1L, BRPF3, C18orf54, CALML4, CBLB, CBX5, CCDC149, CDK17, CTNNA2, CYTIP, DCUN1D3,
DESI2, DNAJB13, ELK4, ELP4, ENSG00000260007, ERO1B, FBXO28, FBXO30, FBXO8, FBXW7, FOXO1, FOXO3, FPGT-TNNI3K, GALNT18, GFPT1, GLIPR1, GON7, GPR22, GTPBP8, GTSF1, HDAC4, HEY2, HIPK2, IGF1R, IL6ST,
INPP4A, INPP5B, ITPR3, KBTBD6, KCNMB4, KLF12, KPNA3, LACC1, LAYN, LELP1, LMO2, LRRC19, LRRC40, LYPD6, MAP4, MBNL3, MBOAT2, MCMBP, MEF2C, MID1IP1, MMP16, MSI2, MTSS1, MYH10, NDP,
NFIA, NFIC, NRXN3, NUCKS1, NUDT3, NUP210, NXF1, PAX6, PDS5B, PDZD11, PHF20L1, PHIP, PIK3C2A, PKNOX1, PKP4, PLEKHH1, PPP1R15A, PRKCE, PROKR2, PRR14L, PSD3, PTBP2, PTS, PURA, PURB,
RAB8B, RASA1, RBMS2, RCN2, RGS1, RGS9BP, RHOB, RNF217, RNF34, RPS6KB1, RRAS2, RSBN1L, RUBCN, RUBCNL, RYBP, SCARB1, SEPTIN6, SETBP1, SH3D19, SIAH1, SLC25A32, SLC4A4, SLC8A1, SMARCD1, SNCA,
SNX24, SORBS1, SP1, SP3, SPRED1, SREK1, SRPK2, SRSF10, ST3GAL1, ST8SIA3, SYAP1, SYNCRIP, TBC1D15, TBC1D17, TENT5A, TENT5C, TGFBR2, TGFBR3, TNNI3K, TOP2B, TSHZ3, U2SURP, UBE2A, UBE2W, ULK2,
USP42, VAMP2, VPS39, WDR62, WDR77, XPR1, ZC3H6, ZCCHC14, ZFP3, ZNF207, ZNF706, ZSCAN12, ZXDA, ZXDB
